epidermis development
Macaca mulatta, Gene Ontology annotations

The process whose specific outcome is the progression of the epidermis over time, from its formation to the mature structure. The epidermis is the outer epithelial layer of an animal, it may be a single layer that produces an extracellular material (e.g. the cuticle of arthropods) or a complex stratified squamous epithelium, as in the case of many vertebrate species.

Identifier: GO:0008544
Parent terms: is a tissue development; is a animal gross anatomical part developmental process
Child terms with annotated genes: epidermal cell differentiation (90); epidermis morphogenesis (12); skin epidermis development (45)
Aspect: biological process
Evidence codes: IBA biological aspect of ancestor; IEA electronic annotation

Genes annotated directly (2):
- SCEL (sciellin): involved in, IEA; IBA
- ZNF750 (zinc finger protein 750): involved in, IBA; IEA

Genes annotated directly: involved in, IEA (16):
- ACER1 (alkaline ceramidase 1)
- ALDH3A2 (aldehyde dehydrogenase 3 family member A2)
- ATP2C1 (ATPase secretory pathway Ca2+ transporting 1)
- CERS3 (ceramide synthase 3)
- EDAR (ectodysplasin A receptor)
- GRHL1 (grainyhead like transcription factor 1)
- GRHL2 (grainyhead like transcription factor 2)
- HDAC3 (histone deacetylase 3)
- KLF4 (KLF transcription factor 4)
- LCE5A (late cornified envelope 5A)
- LOC100423831 (late cornified envelope protein 2D-like)
- LOC100424118 (late cornified envelope protein 2D)
- LOC107000794 (late cornified envelope protein 1C-like)
- LOC713408 (late cornified envelope protein 1C)
- LOC713600 (late cornified envelope protein 1F)
- PLOD1 (procollagen-lysine,2-oxoglutarate 5-dioxygenase 1)

Genes annotated directly: involved in, IBA (5):
- CASP14 (caspase 14)
- KRTDAP (keratinocyte differentiation associated protein)
- SVEP1 (sushi, von Willebrand factor type A, EGF and pentraxin domain containing 1)
- SPINT1 (serine peptidase inhibitor, Kunitz type 1)
- CST6 (cystatin E/M)

Further genes annotated to more specific terms (116):
- A0A5F8A465
- A0A5F8AGU9
- ABCA12 (ATP binding cassette subfamily A member 12)
- ADAM9 (ADAM metallopeptidase domain 9)
- ALOX12 (arachidonate 12-lipoxygenase, 12S type)
- ALOX12B (arachidonate 12-lipoxygenase, 12R type)
- ALOXE3 (arachidonate lipoxygenase 3)
- ALX4 (ALX homeobox 4)
- ANXA1 (annexin A1)
- APCDD1 (APC down-regulated 1)
- ASAH1 (N-acylsphingosine amidohydrolase 1)
- BCL2 (BCL2 apoptosis regulator)
- BCR (BCR activator of RhoGEF and GTPase)
- CASP3 (caspase 3)
- CDH3 (cadherin 3)
- CDSN (corneodesmosin)
- CLDN1 (claudin 1)
- CLDN4 (claudin 4)
- CLIC4 (chloride intracellular channel 4)
- CLRN2 (clarin 2)
- CSTA (cystatin A)
- CYSRT1 (cysteine rich tail 1)
- DLL1 (delta like canonical Notch ligand 1)
- DLX3 (distal-less homeobox 3)
- DSC1 (desmocollin 1)
- DSP (desmoplakin)
- EPHA2 (EPH receptor A2)
- ERCC2 (ERCC excision repair 2, TFIIH core complex helicase subunit)
- ERCC3 (ERCC excision repair 3, TFIIH core complex helicase subunit)
- EVPL (envoplakin)
- EXPH5 (exophilin 5)
- F7FL02
- FA2H (fatty acid 2-hydroxylase)
- FZD3 (frizzled class receptor 3)
- GATA6 (GATA binding protein 6)
- GLI1 (GLI family zinc finger 1)
- GRHL3 (grainyhead like transcription factor 3)
- GRXCR1 (glutaredoxin and cysteine rich domain containing 1)
- HDAC1 (histone deacetylase 1)
- IFT22 (intraflagellar transport 22)
- IFT27 (intraflagellar transport 27)
- IL17A (interleukin 17A)
- IL18 (interleukin 18)
- INHBA (inhibin subunit beta A)
- IVL (involucrin)
- JAG2 (jagged canonical Notch ligand 2)
- KCNQ1 (potassium voltage-gated channel subfamily Q member 1)
- KDF1 (keratinocyte differentiation factor 1)
- KRT1 (keratin 1)
- KRT10 (keratin 10)
- KRT16 (keratin 16)
- KRT2 (keratin 2)
- KRT25 (keratin 25)
- KRT27 (keratin 27)
- KRT28 (keratin 28)
- KRT3 (keratin 3)
- KRT4 (keratin 4)
- KRT7 (keratin 7)
- KRT71 (keratin 71)
- KRT73 (keratin 73)
- KRT74 (keratin 74)
- KRT75 (keratin 75)
- KRT76 (keratin 76)
- KRT78 (keratin 78)
- KRT79 (keratin 79)
- KRT80 (keratin 80)
- KRT82 (keratin 82)
- KRT84 (keratin 84)
- KRT85 (keratin 85)
- KRT86 (keratin 86)
- LOC100424162 (keratin, type II cytoskeletal 6C)
- LOC694289
- LOC697511 (keratin, type II cuticular Hb1)
- LOC711440 (aldo-keto reductase family 1 member C3)
- LOC717517 (group 10 secretory phospholipase A2)
- LOC718942 (keratin, type II cytoskeletal 6A)
- LOC718983 (keratin, type II cytoskeletal 1b)
- LSR (lipolysis stimulated lipoprotein receptor)
- MAFB (MAF bZIP transcription factor B)
- MED1 (mediator complex subunit 1)
- MYO3B (myosin IIIB)
- MYO6 (myosin VI)
- NXPE3 (neurexophilin and PC-esterase domain family member 3)
- OPN3 (opsin 3)
- OVOL1 (ovo like transcriptional repressor 1)
- OVOL2 (ovo like zinc finger 2)
- OVOL3 (ovo like zinc finger 3)
- PAFAH1B1 (platelet activating factor acetylhydrolase 1b regulatory subunit 1)
- PI3 (peptidase inhibitor 3)
- PLEC (plectin)
- PLS1 (plastin 1)
- PNPLA1 (patatin like phospholipase domain containing 1)
- POU2F3 (POU class 2 homeobox 3)
- RHBDF2 (rhomboid 5 homolog 2)
- SFN (stratifin)
- SLC39A2 (solute carrier family 39 member 2)
- SLC39A7 (solute carrier family 39 member 7)
- SLC4A7 (solute carrier family 4 member 7)
- SOD1 (superoxide dismutase 1)
- SOX9 (SRY-box transcription factor 9)
- SPINK5 (serine peptidase inhibitor Kazal type 5)
- ST14 (ST14 transmembrane serine protease matriptase)
- TGFB2 (transforming growth factor beta 2)
- TGM1 (transglutaminase 1)
- TGM3 (transglutaminase 3)
- TMEM132E (transmembrane protein 132E)
- TMEM79 (transmembrane protein 79)
- TP63 (tumor protein p63)
- TPRN (taperin)
- TXNIP (thioredoxin interacting protein)
- UGCG (UDP-glucose ceramide glucosyltransferase)
- USH2A (usherin)
- WHRN (whirlin)
- WNT10A (Wnt family member 10A)
- WNT16 (Wnt family member 16)
- WNT5A (Wnt family member 5A)
